Organism: Mus musculus
Source: Gene Ontology annotations
Aspect: biological process
Evidence codes: IBA biological aspect of ancestor; IDA direct assay; IEA electronic annotation; IMP mutant phenotype; ISO sequence orthology; ISS sequence or structural similarity

Genes annotated directly (5):
- D2hgdh (D-2-hydroxyglutarate dehydrogenase): involved in, ISO; ISS PMID:15070399
- Haao (3-hydroxyanthranilate 3,4-dioxygenase): involved in, IEA; ISO
- Hvcn1 (hydrogen voltage-gated channel 1): involved in, IDA PMID:16556803; IEA; ISO
- Crip1 (cysteine-rich protein 1): involved in, ISO; ISS PMID:7999070
- P2rx7 (purinergic receptor P2X, ligand-gated ion channel, 7): acts upstream of or within, IMP (occurs in granule cell; occurs in cerebellum) PMID:15978588; IMP (occurs in midbrain) PMID:18082965

Genes annotated directly: involved in, IBA (4):
Slc30a2, Slc30a3, Slc30a4, Slc30a8

Genes annotated directly: involved in, ISO (7):
Khk, Pam, Slc30a5, Abcc8, Ggh, Gsk3b, Aldob

Genes annotated directly: involved in, ISO; IEA (5):
- Aanat (arylalkylamine N-acetyltransferase)
- Alad (aminolevulinate, delta-, dehydratase)
- Ass1 (argininosuccinate synthetase 1)
- P2rx5 (purinergic receptor P2X, ligand-gated ion channel, 5)
- Pln (phospholamban)

Genes annotated directly: involved in, IEA (6):
Otc, Lta4h, Cps1, Ca2, Sod2, Ddx19a

Further genes annotated to more specific terms (19):
Creb1, Dpys, Gabrb3, Gabrg2, Glra1, Glra2, Glra3, Gpr39, Grin2a, Kcnk3, Mt1, Mt2, Mt3, Mt4, Mtf1, P2rx4, Slc30a1, Slc30a10, Tspo

GO term: response to zinc ion
Any process that results in a change in state or activity of a cell or an organism (in terms of movement, secretion, enzyme production, gene expression, etc.) as a result of a zinc ion stimulus.
Identifier: GO:0010043
Synonyms: response to zinc
Parent terms: is a response to metal ion
Child terms with annotated genes: cellular response to zinc ion (18); stress response to zinc ion (3)
